Organism: Homo sapiens
Source: Harmonizome dataset GAD Gene-Disease Associations
Set type: disease
Association: gene-disease associations curated from genetic association studies
Measurement: genetic association by data aggregation from genome-wide association and other genetic association studies

Genes (11):
KRT40, GC, ZNF804B, KRT25, PTPRD, NELL1, TEX47, BMS1, NADSYN1, RUNX1, CYP2R1

Gene list: vitamin d
Vitamin D is a group of fat-soluble prohormones, which can be obtained from sun exposure, food and supplements. Vitamin D is biologically inactive and converted to the biologically active calcitriol via double hydroxylation in the body. (Chemical Entities of Biological Interest Ontology, CHEBI_27300)
